RBM34 (Homo sapiens): relations recorded in curated interaction databases

RBM34 interacts with ABT1 (BioGRID) [PMID 33961781]; ACE2 (BioGRID) [PMID 36057605]; ADARB1 (BioGRID) [PMID 33961781]; ALYREF (BioGRID) [PMID 26344197]; ANLN (BioGRID) [PMID 31586073]; ANOS1 (BioGRID) [PMID 33961781]; APP (BioGRID) [PMID 21244100]; ARMC5 (BioGRID) [PMID 35687106]; AURKAIP1 (IntAct/BioGRID) [PMID 29568061]; BET1 (IntAct/BioGRID) [PMID 29568061]; BRD7 (BioGRID) [PMID 30940648]; BRIX1 (IntAct/BioGRID) [PMID 28514442]; CALCOCO2 (BioGRID) [PMID 33545068]; CBX6 (BioGRID) [PMID 33961781]; CCDC137 (IntAct/BioGRID) [PMID 28514442, 33961781]; CCDC140 (BioGRID) [PMID 33961781]; CCDC59 (IntAct/BioGRID) [PMID 28514442]; CDK9 (BioGRID) [PMID 26209609]; CEBPZ (IntAct/BioGRID) [PMID 28514442, 33961781]; CENPA (BioGRID) [PMID 34079125]; CENPC (IntAct/BioGRID) [PMID 28514442, 33961781]; CENPI (IntAct/BioGRID) [PMID 28514442, 33961781]; CENPN (BioGRID) [PMID 33961781]; CENPU (IntAct/BioGRID) [PMID 28514442, 33961781]; CGAS (BioGRID) [PMID 30471916].
RBM34 interacts with CHCHD1 (BioGRID) [PMID 32877691]; CHD3 (BioGRID) [PMID 28977666]; CHD4 (BioGRID) [PMID 28977666]; CNBP (IntAct/BioGRID) [PMID 28514442, 33961781]; COIL (BioGRID) [PMID 34079125]; COQ8A (IntAct/BioGRID) [PMID 32707033]; CSNK2A1 (BioGRID) [PMID 26344197]; DCPS (BioGRID) [PMID 29478914]; DDRGK1 (BioGRID) [PMID 32807901]; DDX10 (IntAct/BioGRID) [PMID 28514442]; DDX21 (IntAct/BioGRID) [PMID 28514442, 33961781]; DDX23 (BioGRID) [PMID 34079125]; DDX27 (IntAct/BioGRID) [PMID 26344197, 28514442, 33961781]; DDX31 (IntAct/BioGRID) [PMID 28514442, 33961781]; DDX50 (IntAct/BioGRID) [PMID 28514442]; DDX51 (IntAct/BioGRID) [PMID 28514442, 33961781]; DDX54 (IntAct/BioGRID) [PMID 28514442, 33961781]; DDX56 (IntAct/BioGRID) [PMID 28514442]; DERL1 (BioGRID) [PMID 34079125]; DGCR8 (BioGRID) [PMID 33961781]; DHX30 (IntAct/BioGRID) [PMID 28514442, 33961781]; DHX40 (BioGRID) [PMID 34079125]; DKC1 (IntAct/BioGRID) [PMID 28514442, 33961781]; DNAJB6 (BioGRID) [PMID 33957083]; DNAJC2 (BioGRID) [PMID 35271311].
RBM34 interacts with DOT1L (BioGRID) [PMID 35850772]; DPP4 (BioGRID) [PMID 34709727]; DRG1 (BioGRID) [PMID 35271311]; EBNA1BP2 (BioGRID) [PMID 26344197]; EIF6 (BioGRID) [PMID 34079125]; EPHA10 (IntAct/BioGRID) [PMID 35384245]; ESR2 (BioGRID) [PMID 29509190]; ETV3 (IntAct/BioGRID) [PMID 35140242]; FAN1 (BioGRID) [PMID 27432908]; FBL (IntAct/BioGRID) [PMID 29568061, 34079125]; FGFBP1 (BioGRID) [PMID 33961781]; FOXA1 (BioGRID) [PMID 27926873]; FTSJ3 (IntAct/BioGRID) [PMID 26344197, 28514442, 33961781]; FZR1 (BioGRID) [PMID 33306668]; GABARAPL1 (IntAct) [PMID 20562859]; GABARAPL2 (IntAct) [PMID 20562859]; GLYR1 (IntAct/BioGRID) [PMID 28514442]; GNL2 (IntAct/BioGRID) [PMID 28514442, 33961781]; GNL3 (BioGRID) [PMID 33961781]; GPATCH4 (IntAct/BioGRID) [PMID 28514442]; GRSF1 (BioGRID) [PMID 29395067, 32877691]; GTPBP4 (IntAct/BioGRID) [PMID 28514442, 33961781]; H1-1 (IntAct/BioGRID) [PMID 26186194, 28514442, 33961781]; H1-3 (BioGRID) [PMID 33961781]; H1-4 (IntAct/BioGRID) [PMID 28514442, 33961781].
RBM34 interacts with H1-6 (BioGRID) [PMID 33961781]; H2AC11 (IntAct/BioGRID) [PMID 28514442, 33961781]; H2AC13 (IntAct/BioGRID) [PMID 28514442, 33961781]; H2AC15 (IntAct/BioGRID) [PMID 28514442, 33961781]; H2AC16 (IntAct/BioGRID) [PMID 28514442, 33961781]; H2AC17 (IntAct/BioGRID) [PMID 28514442, 33961781]; H2AC21 (IntAct/BioGRID) [PMID 28514442]; H2BC10 (BioGRID) [PMID 34079125]; H2BC18 (IntAct/BioGRID) [PMID 28514442, 33961781]; H2BC4 (BioGRID) [PMID 34079125]; H2BC6 (BioGRID) [PMID 34079125]; H2BC7 (BioGRID) [PMID 34079125]; H2BC8 (BioGRID) [PMID 34079125]; H3-3A (BioGRID) [PMID 36089195]; H3-3B (BioGRID) [PMID 36089195]; H3C1 (IntAct/BioGRID) [PMID 29568061, 34079125, 36089195]; H3C10 (IntAct/BioGRID) [PMID 29568061, 34079125, 36089195]; H3C11 (IntAct/BioGRID) [PMID 29568061, 34079125, 36089195]; H3C12 (IntAct/BioGRID) [PMID 29568061, 34079125, 36089195]; H3C2 (IntAct/BioGRID) [PMID 29568061, 34079125, 36089195]; H3C3 (IntAct/BioGRID) [PMID 29568061, 34079125, 36089195]; H3C4 (IntAct/BioGRID) [PMID 29568061, 34079125, 36089195]; H3C6 (IntAct/BioGRID) [PMID 29568061, 34079125, 36089195]; H3C7 (IntAct/BioGRID) [PMID 29568061, 34079125, 36089195]; H3C8 (IntAct/BioGRID) [PMID 29568061, 34079125, 36089195].
RBM34 interacts with HBP1 (BioGRID) [PMID 29911972]; HDAC11 (IntAct/BioGRID) [PMID 23752268]; HDLBP (BioGRID) [PMID 36244648]; HNRNPU (IntAct/BioGRID) [PMID 26496610]; IFI16 (IntAct/BioGRID) [PMID 25665578, 25693804, 31665637]; IKBKG (IntAct/BioGRID) [PMID 20098747]; IL17B (BioGRID) [PMID 33961781]; ILF3 (BioGRID) [PMID 29395067]; IMP4 (IntAct/BioGRID) [PMID 28514442, 33961781]; JUN (IntAct) [PMID 25609649]; KIF23 (BioGRID) [PMID 30217970]; KLF15 (IntAct/BioGRID) [PMID 35140242]; KLF16 (IntAct/BioGRID) [PMID 35140242]; KLF5 (IntAct/BioGRID) [PMID 35140242]; KLF6 (IntAct/BioGRID) [PMID 35140242]; KLF8 (IntAct/BioGRID) [PMID 35140242]; KLF9 (IntAct/BioGRID) [PMID 35140242]; KNOP1 (IntAct/BioGRID) [PMID 28514442, 33961781]; KRR1 (BioGRID) [PMID 26344197]; LHX2 (IntAct/BioGRID) [PMID 35140242]; LIN28A (BioGRID) [PMID 24778252, 33961781]; LIN28B (BioGRID) [PMID 24778252, 33961781]; LLPH (BioGRID) [PMID 33961781]; LYAR (BioGRID) [PMID 33961781]; LYN (BioGRID) [PMID 34079125].
RBM34 interacts with MACROH2A2 (IntAct/BioGRID) [PMID 28514442, 33961781]; MAFB (BioGRID) [PMID 31822558]; MAGEB2 (BioGRID) [PMID 33961781]; MAK16 (IntAct/BioGRID) [PMID 28514442, 33961781]; MAP3K14 (IntAct/BioGRID) [PMID 32707033]; MAP4K4 (BioGRID) [PMID 32640226]; MEN1 (BioGRID) [PMID 35850772]; MKI67 (IntAct/BioGRID) [PMID 26949251]; MNDA (IntAct/BioGRID) [PMID 25665578]; MTDH (IntAct/BioGRID) [PMID 34591612]; MYBBP1A (IntAct/BioGRID) [PMID 28514442, 33961781]; MYC (BioGRID) [PMID 29467282, 35013218]; MYCN (BioGRID) [PMID 35013218]; NEIL1 (BioGRID) [PMID 33961781]; NHLH1 (IntAct/BioGRID) [PMID 35140242]; NIFK (IntAct/BioGRID) [PMID 28514442, 33961781, 34079125]; NLE1 (BioGRID) [PMID 37689310]; NOC2L (IntAct/BioGRID) [PMID 28514442, 33961781]; NOC3L (IntAct/BioGRID) [PMID 28514442, 33961781]; NOL12 (IntAct/BioGRID) [PMID 26186194, 28514442]; NOP10 (IntAct/BioGRID) [PMID 28514442]; NOP2 (IntAct/BioGRID) [PMID 28514442, 33961781]; NOP53 (IntAct/BioGRID) [PMID 28514442]; NOP56 (BioGRID) [PMID 26344197, 34079125]; NPM1 (IntAct/BioGRID) [PMID 26186194, 28514442, 33961781, 35271311].
RBM34 interacts with NPM3 (BioGRID) [PMID 33961781]; NR2C2 (BioGRID) [PMID 30463901]; NR3C1 (BioGRID) [PMID 28611094, 31182584]; NSA2 (IntAct/BioGRID) [PMID 28514442, 33961781]; NVL (IntAct/BioGRID) [PMID 28514442, 33961781]; OASL (IntAct/BioGRID) [PMID 30833792]; OBSL1 (BioGRID) [PMID 31343991]; PAK1IP1 (IntAct/BioGRID) [PMID 28514442]; PARP1 (BioGRID) [PMID 34079125]; PDGFB (IntAct/BioGRID) [PMID 28514442]; PHB1 (BioGRID) [PMID 27025967]; PLEKHA4 (BioGRID) [PMID 31091453]; POLR1E (BioGRID) [PMID 34079125]; POLR1G (BioGRID) [PMID 34079125]; POP1 (BioGRID) [PMID 24778252]; PPAN (IntAct/BioGRID) [PMID 28514442]; PPP1CC (BioGRID) [PMID 30344098]; PRDM5 (IntAct/BioGRID) [PMID 28514442, 33961781]; PRKRA (IntAct/BioGRID) [PMID 24778252, 28514442, 33961781]; PRMT1 (BioGRID) [PMID 34728620]; PRNP (BioGRID) [PMID 36543142]; PRP4K (IntAct/BioGRID) [PMID 28514442, 33961781]; PRR11 (IntAct/BioGRID) [PMID 26186194, 28514442]; PTK2 (IntAct/BioGRID) [PMID 32707033]; PTPN2 (BioGRID) [PMID 27432908].
RBM34 interacts with PTPRB (BioGRID) [PMID 33961781]; PUM3 (IntAct/BioGRID) [PMID 28514442, 33961781]; PURG (BioGRID) [PMID 33961781]; PWP1 (BioGRID) [PMID 26344197]; RAB11A (IntAct/BioGRID) [PMID 29568061]; RAF1 (IntAct/BioGRID) [PMID 36244648, 37045861]; RANBP9 (BioGRID) [PMID 35833506]; RARA (BioGRID) [PMID 26186194, 28514442, 33961781, 35271311]; RBBP6 (BioGRID) [PMID 26344197]; RBM28 (IntAct/BioGRID) [PMID 28514442, 33961781]; RBM4 (IntAct/BioGRID) [PMID 28514442, 33961781]; RBM4B (BioGRID) [PMID 33961781]; RBMX2 (BioGRID) [PMID 33961781]; RC3H1 (BioGRID) [PMID 30209976]; RC3H2 (BioGRID) [PMID 30209976]; RECQL4 (BioGRID) [PMID 29229926]; REXO4 (IntAct/BioGRID) [PMID 28514442, 33961781]; RHOB (BioGRID) [PMID 34079125]; RNF113A (BioGRID) [PMID 35819319]; RNF151 (BioGRID) [PMID 33961781]; RPF2 (IntAct/BioGRID) [PMID 28514442, 33961781]; RPL10 (BioGRID) [PMID 33961781]; RPL10A (IntAct/BioGRID) [PMID 28514442, 33961781]; RPL11 (BioGRID) [PMID 33961781]; RPL13 (IntAct/BioGRID) [PMID 26186194, 28514442, 33961781].
RBM34 interacts with RPL13A (IntAct/BioGRID) [PMID 28514442, 33961781]; RPL14 (IntAct/BioGRID) [PMID 26186194, 28514442, 33961781]; RPL15 (IntAct/BioGRID) [PMID 28514442, 33961781]; RPL18 (IntAct/BioGRID) [PMID 28514442, 33961781]; RPL18A (IntAct/BioGRID) [PMID 28514442, 33961781]; RPL19 (BioGRID) [PMID 33961781]; RPL23A (BioGRID) [PMID 33961781]; RPL26L1 (IntAct/BioGRID) [PMID 28514442, 33961781]; RPL28 (IntAct/BioGRID) [PMID 28514442, 33961781]; RPL3 (IntAct/BioGRID) [PMID 28514442, 33961781]; RPL30 (IntAct/BioGRID) [PMID 28514442, 33961781]; RPL31 (BioGRID) [PMID 34079125]; RPL32 (IntAct/BioGRID) [PMID 28514442, 33961781]; RPL35 (BioGRID) [PMID 33961781]; RPL35A (IntAct/BioGRID) [PMID 28514442]; RPL36 (BioGRID) [PMID 33961781]; RPL36AL (IntAct/BioGRID) [PMID 28514442, 33961781]; RPL37A (IntAct/BioGRID) [PMID 28514442, 33961781]; RPL4 (BioGRID) [PMID 33961781, 35271311]; RPL5 (IntAct/BioGRID) [PMID 28514442, 33961781]; RPL6 (IntAct/BioGRID) [PMID 28514442]; RPL7A (IntAct/BioGRID) [PMID 28514442, 33961781]; RPL7L1 (IntAct/BioGRID) [PMID 28514442]; RPL8 (IntAct/BioGRID) [PMID 26186194, 28514442, 33961781]; RPL9 (BioGRID) [PMID 26344197].
RBM34 interacts with RPL9P7 (BioGRID) [PMID 26344197]; RPL9P8 (BioGRID) [PMID 26344197]; RPLP0 (IntAct/BioGRID) [PMID 28514442, 33961781]; RPLP2 (IntAct/BioGRID) [PMID 28514442]; RPS13 (IntAct/BioGRID) [PMID 28514442, 33961781]; RPS2 (BioGRID) [PMID 33961781]; RPS24 (BioGRID) [PMID 34079125]; RPS3A (IntAct/BioGRID) [PMID 28514442, 33961781]; RPS6 (IntAct/BioGRID) [PMID 29568061, 33961781, 34079125]; RPS8 (IntAct/BioGRID) [PMID 26186194, 28514442, 33961781]; RPS9 (BioGRID) [PMID 33961781]; RRP1B (IntAct) [PMID 20926688]; RRP8 (IntAct/BioGRID) [PMID 28514442, 33961781]; RRS1 (IntAct/BioGRID) [PMID 28514442, 33961781]; RSBN1 (IntAct/BioGRID) [PMID 28514442, 33961781]; RSBN1L (IntAct/BioGRID) [PMID 28514442, 33961781]; RSL1D1 (BioGRID) [PMID 33961781]; SDAD1 (IntAct/BioGRID) [PMID 28514442, 33961781]; SIRT7 (BioGRID) [PMID 22586326]; SMURF1 (BioGRID) [PMID 34662580]; SNRNP70 (BioGRID) [PMID 29802200]; SOX15 (IntAct/BioGRID) [PMID 35140242]; SOX2 (IntAct/BioGRID) [PMID 35140242]; SPTY2D1 (IntAct/BioGRID) [PMID 28514442, 33961781]; SRP68 (IntAct/BioGRID) [PMID 28514442, 33961781, 35271311].
RBM34 interacts with SRP72 (BioGRID) [PMID 33961781]; SRP9 (BioGRID) [PMID 35271311]; SRPK1 (IntAct/BioGRID) [PMID 32707033, 33961781]; SRPK2 (IntAct/BioGRID) [PMID 32707033, 33961781]; SRPK3 (IntAct/BioGRID) [PMID 23602568, 32707033]; SRRM1 (IntAct/BioGRID) [PMID 28514442, 33961781]; SRSF1 (BioGRID) [PMID 33961781]; SRSF5 (BioGRID) [PMID 33961781]; SRSF6 (BioGRID) [PMID 33961781]; SSB (BioGRID) [PMID 26344197]; STAU1 (IntAct/BioGRID) [PMID 28514442, 29395067, 30948266, 33961781]; STK38 (IntAct/BioGRID) [PMID 32707033]; SURF6 (BioGRID) [PMID 33961781]; SUZ12 (BioGRID) [PMID 24457600]; SYK (IntAct/BioGRID) [PMID 32707033]; TAF1A (IntAct/BioGRID) [PMID 28514442, 33961781]; TAF1C (IntAct/BioGRID) [PMID 28514442, 33961781]; TAF1D (IntAct/BioGRID) [PMID 28514442, 33961781]; TEC (IntAct/BioGRID) [PMID 32707033]; TGOLN2 (IntAct/BioGRID) [PMID 29568061]; THAP7 (BioGRID) [PMID 26186194]; TLX2 (IntAct/BioGRID) [PMID 35140242]; TLX3 (IntAct/BioGRID) [PMID 35140242]; TOLLIP (BioGRID) [PMID 33545068]; TRIM67 (BioGRID) [PMID 36215168].
RBM34 interacts with TTF1 (IntAct/BioGRID) [PMID 28514442, 33961781]; TUB (BioGRID) [PMID 33961781]; URB1 (IntAct/BioGRID) [PMID 28514442, 33961781]; URB2 (IntAct/BioGRID) [PMID 28514442, 33961781]; UTP23 (BioGRID) [PMID 33961781]; WDR46 (BioGRID) [PMID 28514442, 33961781]; WDR5 (BioGRID) [PMID 33022573]; WWP2 (BioGRID) [PMID 31048545]; ZBTB47 (BioGRID) [PMID 33961781]; ZBTB48 (IntAct/BioGRID) [PMID 28514442]; ZC3H10 (BioGRID) [PMID 33961781]; ZC3H18 (IntAct/BioGRID) [PMID 29298432]; ZC3H3 (IntAct/BioGRID) [PMID 26186194, 28514442, 33961781]; ZC3HAV1 (IntAct/BioGRID) [PMID 28514442, 33961781]; ZFP62 (IntAct/BioGRID) [PMID 28514442, 33961781]; ZNF2 (IntAct/BioGRID) [PMID 28514442, 33961781]; ZNF330 (BioGRID) [PMID 34079125]; ZNF346 (BioGRID) [PMID 33961781]; ZNF48 (IntAct/BioGRID) [PMID 28514442, 33961781]; ZNF512 (IntAct/BioGRID) [PMID 28514442]; ZNF668 (BioGRID) [PMID 33961781]; ZNF692 (IntAct/BioGRID) [PMID 28514442]; ZNF71 (BioGRID) [PMID 33961781]; ZNF768 (IntAct/BioGRID) [PMID 28514442]; ZNF777 (IntAct/BioGRID) [PMID 28514442, 33961781].
RBM34 interacts with ZRANB1 (BioGRID) [PMID 35944360]; ZSCAN25 (IntAct/BioGRID) [PMID 28514442]; ZSCAN26 (BioGRID) [PMID 26186194].